# cell-cell adhesion (GO:0098609)

Organism: Homo sapiens
Source: miEAA, GO Annotations indirect mature

microRNAs (1291):
hsa-miR-379-3p, hsa-miR-581, hsa-miR-182-5p, hsa-miR-125a-5p, hsa-miR-4775, hsa-miR-296-5p, hsa-miR-383-3p, hsa-miR-4731-3p, hsa-let-7e-5p, hsa-miR-892c-3p, hsa-miR-4698, hsa-miR-4269, hsa-miR-101-3p, hsa-miR-6791-3p, hsa-miR-520h, hsa-miR-4689, hsa-miR-4772-3p, hsa-miR-3929, hsa-miR-143-3p, hsa-miR-4696, hsa-miR-4659a-5p, hsa-miR-138-5p, hsa-miR-132-3p, hsa-miR-4446-5p, hsa-miR-2278,
hsa-miR-4496, hsa-miR-4740-3p, hsa-miR-4722-5p, hsa-miR-6086, hsa-miR-6795-5p, hsa-miR-25-3p, hsa-miR-148a-5p, hsa-miR-6818-5p, hsa-let-7f-2-3p, hsa-miR-548g-5p, hsa-miR-6804-5p, hsa-miR-150-3p, hsa-miR-1827, hsa-miR-3198, hsa-miR-222-3p, hsa-miR-380-5p, hsa-miR-3928-3p, hsa-miR-223-5p, hsa-miR-4697-3p, hsa-miR-25-5p, hsa-miR-3183, hsa-miR-7974, hsa-miR-2909, hsa-miR-1224-3p, hsa-miR-4764-3p,
hsa-miR-548c-5p, hsa-miR-508-5p, hsa-miR-3189-3p, hsa-miR-490-3p, hsa-miR-6085, hsa-miR-3943, hsa-miR-340-5p, hsa-miR-1205, hsa-miR-6504-3p, hsa-miR-4692, hsa-miR-6890-3p, hsa-miR-1206, hsa-miR-7845-5p, hsa-miR-148b-5p, hsa-miR-4752, hsa-miR-4436a, hsa-miR-4308, hsa-miR-15a-5p, hsa-miR-7978, hsa-miR-4273, hsa-miR-5010-3p, hsa-miR-6836-3p, hsa-miR-7110-5p, hsa-miR-3691-5p, hsa-miR-219a-1-3p,
hsa-miR-5089-5p, hsa-let-7g-5p, hsa-miR-5589-5p, hsa-miR-6805-3p, hsa-miR-4302, hsa-miR-4700-5p, hsa-miR-5704, hsa-miR-570-3p, hsa-miR-548b-5p, hsa-miR-6892-3p, hsa-miR-4427, hsa-miR-548aq-5p, hsa-miR-376a-5p, hsa-miR-6797-5p, hsa-miR-1265, hsa-miR-548as-5p, hsa-miR-487b-5p, hsa-miR-6512-3p, hsa-miR-6516-5p, hsa-miR-30b-5p, hsa-miR-1226-5p, hsa-miR-486-3p, hsa-miR-1324, hsa-miR-3680-3p, hsa-miR-8057,
hsa-miR-1913, hsa-miR-6745, hsa-miR-4666a-3p, hsa-miR-6842-5p, hsa-miR-362-3p, hsa-miR-6779-5p, hsa-miR-382-3p, hsa-miR-221-3p, hsa-miR-4690-3p, hsa-miR-3189-5p, hsa-let-7i-5p, hsa-miR-302b-3p, hsa-miR-607, hsa-miR-1260a, hsa-miR-8065, hsa-miR-3622a-5p, hsa-miR-4723-3p, hsa-miR-4482-3p, hsa-miR-6744-3p, hsa-miR-4726-5p, hsa-miR-548bb-5p, hsa-miR-548s, hsa-miR-7856-5p, hsa-miR-6833-5p, hsa-miR-665,
hsa-miR-4468, hsa-miR-4749-5p, hsa-miR-129-1-3p, hsa-miR-138-2-3p, hsa-miR-3679-3p, hsa-miR-6734-5p, hsa-miR-548x-5p, hsa-miR-6079, hsa-miR-762, hsa-miR-7106-5p, hsa-miR-4657, hsa-miR-141-5p, hsa-miR-6771-5p, hsa-miR-6727-3p, hsa-miR-8059, hsa-miR-6866-3p, hsa-miR-1-5p, hsa-miR-5000-3p, hsa-miR-3685, hsa-miR-30d-3p, hsa-miR-125b-1-3p, hsa-miR-940, hsa-miR-1323, hsa-miR-527, hsa-miR-5585-5p,
hsa-miR-7-2-3p, hsa-miR-6845-3p, hsa-miR-6867-3p, hsa-miR-3939, hsa-miR-5196-3p, hsa-miR-6781-5p, hsa-miR-6083, hsa-miR-4469, hsa-miR-133a-3p, hsa-miR-3925-3p, hsa-miR-6803-5p, hsa-miR-539-5p, hsa-miR-4685-5p, hsa-miR-6766-5p, hsa-miR-211-5p, hsa-miR-625-3p, hsa-miR-181b-3p, hsa-miR-6751-5p, hsa-miR-372-5p, hsa-miR-548ab, hsa-miR-3664-5p, hsa-miR-5092, hsa-miR-33a-5p, hsa-miR-6812-3p, hsa-miR-519a-3p,
hsa-miR-3115, hsa-miR-5001-5p, hsa-miR-6760-5p, hsa-miR-4650-5p, hsa-miR-1914-3p, hsa-miR-4425, hsa-miR-149-5p, hsa-miR-4777-3p, hsa-miR-212-3p, hsa-miR-651-3p, hsa-miR-373-5p, hsa-miR-1184, hsa-miR-6505-3p, hsa-miR-624-3p, hsa-miR-510-5p, hsa-miR-6820-3p, hsa-miR-7154-3p, hsa-miR-409-3p, hsa-miR-7156-5p, hsa-miR-519e-5p, hsa-miR-548n, hsa-miR-146a-5p, hsa-miR-6830-3p, hsa-miR-567, hsa-miR-636,
hsa-miR-10a-3p, hsa-miR-193b-3p, hsa-miR-181a-3p, hsa-miR-4533, hsa-miR-375-3p, hsa-miR-6792-5p, hsa-miR-302d-3p, hsa-miR-7159-3p, hsa-miR-548h-3p, hsa-miR-1304-3p, hsa-miR-24-3p, hsa-miR-4755-5p, hsa-miR-6814-5p, hsa-miR-7114-5p, hsa-miR-6878-3p, hsa-miR-4640-3p, hsa-miR-128-3p, hsa-miR-6817-5p, hsa-miR-6838-3p, hsa-miR-381-3p, hsa-miR-19b-1-5p, hsa-miR-371a-5p, hsa-miR-6865-3p, hsa-miR-647, hsa-miR-1185-2-3p,
hsa-miR-1255a, hsa-miR-603, hsa-miR-1207-3p, hsa-miR-4643, hsa-miR-8070, hsa-miR-1226-3p, hsa-miR-4441, hsa-miR-1288-5p, hsa-miR-106b-5p, hsa-miR-5703, hsa-miR-190a-3p, hsa-miR-6858-5p, hsa-miR-556-3p, hsa-miR-548ap-5p, hsa-miR-370-3p, hsa-miR-367-3p, hsa-miR-411-5p, hsa-miR-548ac, hsa-miR-576-5p, hsa-miR-3913-3p, hsa-miR-514b-5p, hsa-miR-329-3p, hsa-miR-3156-3p, hsa-miR-4272, hsa-miR-7160-5p,
hsa-miR-518c-5p, hsa-miR-99b-3p, hsa-miR-155-5p, hsa-miR-34b-5p, hsa-miR-562, hsa-miR-513c-3p, hsa-miR-6813-5p, hsa-miR-515-3p, hsa-miR-153-5p, hsa-miR-6877-5p, hsa-miR-571, hsa-miR-4295, hsa-miR-519e-3p, hsa-miR-6508-3p, hsa-miR-7157-3p, hsa-miR-8073, hsa-miR-1-3p, hsa-miR-3190-3p, hsa-miR-7152-3p, hsa-miR-3689f, hsa-miR-518a-5p, hsa-miR-765, hsa-miR-6755-5p, hsa-miR-30e-5p, hsa-let-7b-3p,
hsa-miR-520d-5p, hsa-miR-432-5p, hsa-miR-3159, hsa-miR-548am-3p, hsa-miR-4690-5p, hsa-miR-454-3p, hsa-miR-5584-5p, hsa-miR-544b, hsa-miR-514a-5p, hsa-miR-3911, hsa-miR-4294, hsa-miR-20b-5p, hsa-miR-619-3p, hsa-miR-3202, hsa-miR-6790-5p, hsa-miR-3689b-3p, hsa-miR-548am-5p, hsa-miR-6778-5p, hsa-miR-6881-3p, hsa-miR-7107-5p, hsa-miR-3681-3p, hsa-miR-208b-5p, hsa-miR-548az-5p, hsa-miR-892c-5p, hsa-miR-17-5p,
hsa-miR-8485, hsa-miR-6072, hsa-miR-4646-3p, hsa-miR-548l, hsa-miR-330-5p, hsa-miR-759, hsa-miR-20a-3p, hsa-miR-8056, hsa-miR-6819-3p, hsa-miR-184, hsa-miR-4644, hsa-miR-4284, hsa-miR-135b-3p, hsa-miR-544a, hsa-miR-513a-3p, hsa-miR-4659a-3p, hsa-miR-199b-5p, hsa-miR-7703, hsa-miR-4794, hsa-miR-5194, hsa-miR-802, hsa-miR-1289, hsa-miR-6130, hsa-miR-5696, hsa-miR-5705,
hsa-miR-200c-5p, hsa-miR-6760-3p, hsa-miR-6793-3p, hsa-miR-483-3p, hsa-miR-6809-3p, hsa-miR-1295b-3p, hsa-miR-4684-3p, hsa-miR-1307-3p, hsa-miR-6860, hsa-miR-5093, hsa-miR-6785-5p, hsa-miR-552-5p, hsa-miR-338-3p, hsa-miR-23a-5p, hsa-miR-22-5p, hsa-miR-4756-5p, hsa-miR-3659, hsa-miR-3184-5p, hsa-miR-302e, hsa-miR-7110-3p, hsa-miR-6769a-5p, hsa-miR-3614-5p, hsa-miR-6747-5p, hsa-miR-195-3p, hsa-miR-451b,
hsa-miR-3174, hsa-miR-548aw, hsa-miR-6843-3p, hsa-miR-449c-5p, hsa-miR-302f, hsa-miR-10a-5p, hsa-miR-649, hsa-miR-608, hsa-miR-212-5p, hsa-miR-21-5p, hsa-miR-33b-3p, hsa-miR-4471, hsa-miR-6500-3p, hsa-miR-4452, hsa-miR-181a-5p, hsa-miR-7158-5p, hsa-miR-34a-3p, hsa-miR-499a-3p, hsa-miR-4264, hsa-miR-4753-3p, hsa-miR-4470, hsa-miR-6769b-3p, hsa-miR-6780a-3p, hsa-miR-203a-3p, hsa-miR-6875-5p,
hsa-miR-4691-5p, hsa-miR-4719, hsa-miR-4487, hsa-miR-192-3p, hsa-miR-30b-3p, hsa-miR-1293, hsa-miR-548m, hsa-miR-1268a, hsa-miR-29b-3p, hsa-miR-219b-3p, hsa-miR-764, hsa-miR-520g-3p, hsa-miR-199b-3p, hsa-miR-4801, hsa-miR-579-3p, hsa-miR-4525, hsa-miR-412-3p, hsa-miR-378g, hsa-miR-5582-3p, hsa-miR-342-3p, hsa-miR-3682-3p, hsa-miR-4306, hsa-miR-224-3p, hsa-miR-7111-5p, hsa-miR-130b-3p,
hsa-miR-125a-3p, hsa-miR-4534, hsa-miR-497-5p, hsa-miR-1908-5p, hsa-miR-6734-3p, hsa-miR-590-3p, hsa-miR-4789-5p, hsa-miR-297, hsa-miR-660-3p, hsa-miR-520c-3p, hsa-miR-4758-3p, hsa-miR-4474-3p, hsa-miR-30a-3p, hsa-miR-561-5p, hsa-miR-4779, hsa-miR-6874-3p, hsa-miR-548au-5p, hsa-miR-3944-5p, hsa-miR-7151-3p, hsa-miR-6077, hsa-miR-376b-5p, hsa-miR-3187-5p, hsa-miR-8055, hsa-miR-135a-5p, hsa-miR-942-3p,
hsa-miR-5011-5p, hsa-miR-3134, hsa-miR-4537, hsa-miR-6862-5p, hsa-miR-605-3p, hsa-miR-6891-3p, hsa-miR-300, hsa-miR-302b-5p, hsa-miR-6847-5p, hsa-miR-5586-3p, hsa-miR-374c-5p, hsa-miR-3915, hsa-miR-2681-3p, hsa-miR-3913-5p, hsa-miR-19a-5p, hsa-miR-1277-5p, hsa-miR-891a-3p, hsa-miR-6729-3p, hsa-miR-6811-5p, hsa-miR-5581-5p, hsa-miR-4735-3p, hsa-miR-6887-5p, hsa-miR-1237-3p, hsa-miR-3652, hsa-miR-5186,
hsa-miR-222-5p, hsa-miR-3192-3p, hsa-let-7d-5p, hsa-miR-3179, hsa-miR-5189-5p, hsa-miR-202-5p, hsa-miR-1468-3p, hsa-miR-374b-3p, hsa-miR-513a-5p, hsa-miR-2052, hsa-miR-4761-5p, hsa-miR-4646-5p, hsa-miR-612, hsa-miR-5589-3p, hsa-miR-3926, hsa-miR-670-5p, hsa-miR-150-5p, hsa-miR-196a-3p, hsa-miR-6801-3p, hsa-miR-4632-5p, hsa-miR-6815-3p, hsa-miR-4749-3p, hsa-miR-4326, hsa-miR-6752-5p, hsa-miR-574-5p,
hsa-miR-615-5p, hsa-miR-4433a-3p, hsa-miR-92b-3p, hsa-miR-4516, hsa-miR-1236-3p, hsa-miR-6129, hsa-miR-4505, hsa-miR-6748-5p, hsa-miR-3925-5p, hsa-miR-4325, hsa-miR-7853-5p, hsa-miR-3135b, hsa-let-7f-5p, hsa-miR-30a-5p, hsa-miR-3973, hsa-miR-629-3p, hsa-miR-296-3p, hsa-miR-363-3p, hsa-miR-1233-3p, hsa-miR-4484, hsa-miR-19b-3p, hsa-miR-7846-3p, hsa-miR-122b-5p, hsa-miR-3178, hsa-miR-6874-5p,
hsa-miR-146b-5p, hsa-miR-548ax, hsa-miR-4797-3p, hsa-miR-627-3p, hsa-miR-4498, hsa-miR-186-3p, hsa-miR-1296-3p, hsa-miR-1179, hsa-miR-324-5p, hsa-miR-641, hsa-miR-6798-5p, hsa-miR-3148, hsa-miR-6844, hsa-miR-4802-5p, hsa-miR-2681-5p, hsa-miR-6127, hsa-miR-92a-3p, hsa-miR-924, hsa-miR-128-1-5p, hsa-miR-4659b-3p, hsa-miR-564, hsa-miR-6883-3p, hsa-miR-5588-3p, hsa-miR-4423-3p, hsa-miR-524-5p,
hsa-miR-542-5p, hsa-miR-4795-3p, hsa-miR-422a, hsa-miR-4695-5p, hsa-miR-548bb-3p, hsa-miR-4293, hsa-miR-30d-5p, hsa-miR-200a-3p, hsa-miR-6752-3p, hsa-miR-6833-3p, hsa-miR-655-3p, hsa-miR-1234-3p, hsa-miR-6890-5p, hsa-miR-6891-5p, hsa-miR-4323, hsa-miR-4713-5p, hsa-let-7b-5p, hsa-miR-6738-5p, hsa-miR-548ao-5p, hsa-miR-4259, hsa-miR-7851-3p, hsa-miR-622, hsa-miR-19b-2-5p, hsa-miR-2116-3p, hsa-miR-130a-3p,
hsa-miR-15b-3p, hsa-miR-515-5p, hsa-miR-421, hsa-miR-6764-5p, hsa-miR-6716-5p, hsa-miR-490-5p, hsa-let-7a-3p, hsa-miR-449b-5p, hsa-miR-921, hsa-miR-192-5p, hsa-miR-548ae-3p, hsa-miR-4680-3p, hsa-miR-202-3p, hsa-miR-6887-3p, hsa-miR-887-5p, hsa-miR-4796-5p, hsa-miR-361-3p, hsa-miR-3182, hsa-miR-3175, hsa-miR-942-5p, hsa-miR-221-5p, hsa-miR-204-5p, hsa-miR-4514, hsa-miR-1268b, hsa-miR-376c-5p,
hsa-miR-6826-3p, hsa-let-7a-5p, hsa-miR-4784, hsa-miR-6807-5p, hsa-miR-6763-5p, hsa-miR-6754-5p, hsa-miR-6851-5p, hsa-miR-15a-3p, hsa-miR-4688, hsa-miR-4694-5p, hsa-miR-6817-3p, hsa-miR-4774-5p, hsa-miR-216a-3p, hsa-miR-6715b-5p, hsa-miR-548aa, hsa-miR-4266, hsa-miR-196b-5p, hsa-miR-548at-3p, hsa-miR-34c-3p, hsa-miR-3150a-3p, hsa-miR-215-5p, hsa-miR-935, hsa-miR-7108-5p, hsa-miR-4659b-5p, hsa-miR-506-5p,
hsa-miR-6768-5p, hsa-miR-302a-3p, hsa-miR-1199-5p, hsa-miR-4804-3p, hsa-miR-548j-5p, hsa-miR-1915-3p, hsa-miR-92a-2-5p, hsa-miR-6511b-5p, hsa-miR-6885-3p, hsa-miR-1255b-2-3p, hsa-miR-760, hsa-miR-3158-5p, hsa-miR-4512, hsa-miR-31-5p, hsa-miR-4309, hsa-miR-3689c, hsa-miR-7158-3p, hsa-miR-6799-5p, hsa-miR-19a-3p, hsa-miR-3162-3p, hsa-miR-4447, hsa-miR-6871-5p, hsa-miR-3606-3p, hsa-miR-4658, hsa-miR-3140-3p,
hsa-miR-8082, hsa-miR-203b-3p, hsa-miR-519b-3p, hsa-miR-133a-5p, hsa-miR-6733-3p, hsa-miR-3146, hsa-miR-1202, hsa-miR-4477a, hsa-miR-4720-3p, hsa-miR-129-2-3p, hsa-miR-522-3p, hsa-miR-8080, hsa-miR-6832-3p, hsa-miR-513b-3p, hsa-miR-136-5p, hsa-miR-511-3p, hsa-miR-1287-3p, hsa-miR-16-5p, hsa-miR-548h-5p, hsa-miR-548w, hsa-miR-5691, hsa-miR-7113-5p, hsa-miR-525-5p, hsa-miR-6840-3p, hsa-miR-452-5p,
hsa-miR-3922-3p, hsa-miR-4649-3p, hsa-miR-103a-2-5p, hsa-miR-4727-5p, hsa-miR-6893-5p, hsa-miR-200a-5p, hsa-miR-4292, hsa-miR-185-5p, hsa-miR-4668-5p, hsa-miR-4443, hsa-miR-485-5p, hsa-miR-944, hsa-miR-185-3p, hsa-miR-4491, hsa-miR-548aj-3p, hsa-miR-6726-5p, hsa-miR-3689a-3p, hsa-miR-122-3p, hsa-miR-32-5p, hsa-miR-6499-5p, hsa-miR-595, hsa-miR-3622b-5p, hsa-miR-3617-5p, hsa-miR-2276-3p, hsa-miR-640,
hsa-miR-129-5p, hsa-miR-744-3p, hsa-miR-4787-5p, hsa-miR-3162-5p, hsa-miR-22-3p, hsa-miR-335-5p, hsa-miR-507, hsa-miR-3714, hsa-miR-631, hsa-miR-4289, hsa-miR-137-3p, hsa-miR-3666, hsa-miR-3132, hsa-miR-18b-5p, hsa-miR-23b-5p, hsa-miR-373-3p, hsa-miR-4318, hsa-miR-4722-3p, hsa-miR-4426, hsa-miR-4651, hsa-miR-328-5p, hsa-miR-875-5p, hsa-miR-548j-3p, hsa-miR-6499-3p, hsa-miR-513c-5p,
hsa-miR-7108-3p, hsa-miR-3185, hsa-miR-6883-5p, hsa-miR-6889-5p, hsa-miR-4270, hsa-miR-6743-5p, hsa-miR-5700, hsa-miR-7843-5p, hsa-miR-2682-5p, hsa-miR-191-5p, hsa-miR-4796-3p, hsa-miR-3661, hsa-miR-3916, hsa-miR-548t-5p, hsa-miR-885-5p, hsa-miR-3127-3p, hsa-miR-214-3p, hsa-miR-7704, hsa-miR-4300, hsa-miR-3937, hsa-miR-1228-5p, hsa-miR-27a-3p, hsa-miR-186-5p, hsa-miR-5088-5p, hsa-miR-520f-3p,
hsa-miR-6886-3p, hsa-miR-6787-5p, hsa-miR-548aj-5p, hsa-miR-744-5p, hsa-miR-93-5p, hsa-miR-580-3p, hsa-miR-3199, hsa-miR-5571-5p, hsa-miR-6873-3p, hsa-miR-877-3p, hsa-miR-98-3p, hsa-miR-6827-3p, hsa-miR-6721-5p, hsa-miR-6732-5p, hsa-miR-7109-3p, hsa-miR-1249-5p, hsa-miR-6720-5p, hsa-miR-664a-5p, hsa-miR-2114-5p, hsa-miR-2113, hsa-miR-432-3p, hsa-miR-6124, hsa-miR-548d-3p, hsa-miR-122-5p, hsa-miR-3689b-5p,
hsa-miR-5698, hsa-miR-26b-5p, hsa-miR-4693-5p, hsa-miR-301a-3p, hsa-miR-520a-5p, hsa-miR-6875-3p, hsa-miR-450a-1-3p, hsa-miR-555, hsa-miR-4647, hsa-miR-548c-3p, hsa-miR-4656, hsa-miR-1252-5p, hsa-miR-196a-5p, hsa-miR-4510, hsa-miR-4503, hsa-miR-145-5p, hsa-miR-3934-5p, hsa-miR-512-5p, hsa-miR-8064, hsa-miR-5004-5p, hsa-miR-6790-3p, hsa-miR-2467-3p, hsa-miR-2355-5p, hsa-miR-15b-5p, hsa-miR-520d-3p,
hsa-miR-340-3p, hsa-miR-616-5p, hsa-miR-3678-3p, hsa-miR-7977, hsa-miR-519d-5p, hsa-miR-6769b-5p, hsa-miR-5699-5p, hsa-miR-6770-5p, hsa-miR-939-5p, hsa-miR-5693, hsa-miR-302d-5p, hsa-miR-130b-5p, hsa-miR-939-3p, hsa-miR-1292-5p, hsa-miR-3910, hsa-miR-587, hsa-miR-3689e, hsa-miR-510-3p, hsa-miR-4776-3p, hsa-miR-3688-5p, hsa-miR-519d-3p, hsa-miR-3065-5p, hsa-miR-1229-3p, hsa-miR-4483, hsa-miR-3918,
hsa-miR-8085, hsa-miR-3176, hsa-miR-6859-5p, hsa-miR-4706, hsa-miR-378e, hsa-miR-491-3p, hsa-miR-548z, hsa-miR-548ar-5p, hsa-miR-324-3p, hsa-miR-1303, hsa-miR-1287-5p, hsa-miR-6769a-3p, hsa-miR-4255, hsa-miR-424-5p, hsa-miR-4478, hsa-miR-144-5p, hsa-miR-7-1-3p, hsa-miR-2861, hsa-miR-6846-3p, hsa-miR-4768-5p, hsa-miR-4683, hsa-miR-6778-3p, hsa-miR-2467-5p, hsa-miR-1236-5p, hsa-miR-26a-5p,
hsa-miR-3664-3p, hsa-miR-5007-5p, hsa-miR-3154, hsa-miR-128-2-5p, hsa-miR-491-5p, hsa-miR-4714-5p, hsa-miR-20b-3p, hsa-miR-3613-5p, hsa-miR-4472, hsa-miR-3613-3p, hsa-miR-4271, hsa-miR-630, hsa-miR-648, hsa-miR-141-3p, hsa-miR-4640-5p, hsa-miR-6090, hsa-miR-148b-3p, hsa-miR-4502, hsa-miR-96-5p, hsa-miR-4767, hsa-miR-8089, hsa-miR-6747-3p, hsa-miR-6737-3p, hsa-miR-532-3p, hsa-miR-563,
hsa-miR-6821-5p, hsa-miR-34c-5p, hsa-miR-1295b-5p, hsa-miR-27b-3p, hsa-miR-132-5p, hsa-miR-6888-5p, hsa-miR-519c-3p, hsa-miR-3529-5p, hsa-miR-557, hsa-miR-6821-3p, hsa-miR-5591-5p, hsa-miR-541-5p, hsa-miR-4486, hsa-miR-337-3p, hsa-miR-3123, hsa-miR-4762-3p, hsa-miR-367-5p, hsa-miR-4652-3p, hsa-miR-5590-5p, hsa-miR-3692-5p, hsa-miR-384, hsa-miR-3691-3p, hsa-miR-520a-3p, hsa-miR-4327, hsa-miR-766-5p,
hsa-miR-5006-3p, hsa-miR-194-5p, hsa-miR-1298-5p, hsa-miR-758-5p, hsa-miR-637, hsa-miR-548aq-3p, hsa-miR-136-3p, hsa-miR-30c-1-3p, hsa-miR-6756-5p, hsa-miR-4723-5p, hsa-miR-4793-5p, hsa-miR-5685, hsa-miR-1976, hsa-miR-4709-3p, hsa-miR-23a-3p, hsa-miR-2116-5p, hsa-miR-1229-5p, hsa-miR-548ae-5p, hsa-miR-124-5p, hsa-miR-4279, hsa-miR-3126-3p, hsa-miR-511-5p, hsa-miR-199a-5p, hsa-miR-6877-3p, hsa-miR-505-3p,
hsa-miR-561-3p, hsa-miR-320a-3p, hsa-miR-4662b, hsa-miR-548an, hsa-miR-3614-3p, hsa-miR-3121-5p, hsa-miR-6893-3p, hsa-miR-331-3p, hsa-miR-6780a-5p, hsa-miR-4708-3p, hsa-miR-98-5p, hsa-miR-5003-3p, hsa-miR-3190-5p, hsa-miR-3194-3p, hsa-miR-520e-3p, hsa-miR-483-5p, hsa-miR-6867-5p, hsa-miR-2392, hsa-miR-8081, hsa-miR-4642, hsa-miR-6870-5p, hsa-miR-6787-3p, hsa-miR-183-3p, hsa-miR-1285-3p, hsa-miR-514b-3p,
hsa-miR-4653-5p, hsa-miR-1297, hsa-miR-93-3p, hsa-miR-4691-3p, hsa-miR-4500, hsa-miR-107, hsa-miR-5187-3p, hsa-miR-195-5p, hsa-miR-6837-5p, hsa-miR-548x-3p, hsa-miR-301b-3p, hsa-miR-193a-3p, hsa-miR-30c-5p, hsa-miR-6856-3p, hsa-miR-379-5p, hsa-miR-5582-5p, hsa-miR-34a-5p, hsa-miR-6788-3p, hsa-miR-526b-3p, hsa-miR-4297, hsa-miR-1909-3p, hsa-miR-1270, hsa-miR-9-5p, hsa-miR-6132, hsa-miR-4303,
hsa-miR-6736-3p, hsa-miR-1275, hsa-miR-6512-5p, hsa-miR-3158-3p, hsa-miR-218-1-3p, hsa-miR-548t-3p, hsa-miR-5695, hsa-miR-1260b, hsa-miR-6089, hsa-miR-1273h-5p, hsa-miR-106a-5p, hsa-miR-4492, hsa-miR-4768-3p, hsa-miR-582-5p, hsa-miR-6842-3p, hsa-miR-6729-5p, hsa-miR-4763-3p, hsa-miR-27a-5p, hsa-miR-7-5p, hsa-miR-103a-3p, hsa-miR-494-3p, hsa-miR-4725-3p, hsa-miR-6813-3p, hsa-miR-3122, hsa-miR-548d-5p,
hsa-miR-204-3p, hsa-miR-3919, hsa-miR-342-5p, hsa-miR-139-3p, hsa-miR-548a-5p, hsa-miR-1267, hsa-miR-378i, hsa-miR-1238-3p, hsa-miR-4314, hsa-miR-205-5p, hsa-miR-302c-3p, hsa-miR-6829-3p, hsa-miR-4727-3p, hsa-miR-5004-3p, hsa-miR-548ay-5p, hsa-miR-365a-5p, hsa-miR-1244, hsa-miR-6751-3p, hsa-miR-6826-5p, hsa-miR-615-3p, hsa-miR-650, hsa-miR-892a, hsa-miR-6501-5p, hsa-miR-548o-5p, hsa-miR-8052,
hsa-miR-656-5p, hsa-miR-124-3p, hsa-miR-6722-3p, hsa-miR-767-5p, hsa-miR-548ap-3p, hsa-miR-18a-3p, hsa-miR-27b-5p, hsa-miR-6744-5p, hsa-miR-3606-5p, hsa-miR-142-3p, hsa-miR-219a-5p, hsa-miR-6131, hsa-miR-6513-5p, hsa-miR-5195-3p, hsa-miR-3173-3p, hsa-miR-3672, hsa-miR-298, hsa-miR-328-3p, hsa-miR-548y, hsa-miR-6780b-5p, hsa-miR-4728-5p, hsa-miR-506-3p, hsa-miR-215-3p, hsa-miR-378h, hsa-miR-4793-3p,
hsa-miR-6735-5p, hsa-miR-133b, hsa-miR-378b, hsa-miR-411-3p, hsa-miR-4328, hsa-miR-489-3p, hsa-miR-3144-3p, hsa-miR-3927-3p, hsa-miR-4458, hsa-miR-1343-5p, hsa-miR-6879-5p, hsa-miR-6794-5p, hsa-miR-487a-5p, hsa-miR-3125, hsa-miR-4716-3p, hsa-miR-148a-3p, hsa-miR-1233-5p, hsa-miR-1228-3p, hsa-miR-766-3p, hsa-miR-216b-3p, hsa-miR-30c-2-3p, hsa-miR-6513-3p, hsa-miR-6746-5p, hsa-miR-4638-5p, hsa-miR-377-5p,
hsa-miR-6848-3p, hsa-miR-574-3p, hsa-miR-6788-5p, hsa-miR-4252, hsa-miR-4667-3p, hsa-miR-6834-5p, hsa-miR-3663-5p, hsa-miR-3682-5p, hsa-miR-3688-3p, hsa-miR-1296-5p, hsa-miR-499b-3p, hsa-miR-623, hsa-miR-2682-3p, hsa-miR-5002-3p, hsa-miR-5193, hsa-miR-1286, hsa-miR-7162-3p, hsa-miR-5008-3p, hsa-miR-452-3p, hsa-miR-6794-3p, hsa-miR-4802-3p, hsa-miR-3161, hsa-miR-1912-3p, hsa-miR-548ay-3p, hsa-miR-4680-5p,
hsa-miR-1203, hsa-miR-889-3p, hsa-miR-578, hsa-miR-4665-5p, hsa-miR-6849-3p, hsa-miR-9-3p, hsa-miR-125b-5p, hsa-miR-6791-5p, hsa-let-7c-5p, hsa-miR-4685-3p, hsa-miR-496, hsa-miR-6081, hsa-miR-5001-3p, hsa-miR-199a-3p, hsa-miR-559, hsa-miR-377-3p, hsa-miR-3924, hsa-miR-378d, hsa-miR-1255b-5p, hsa-miR-6825-5p, hsa-miR-29a-5p, hsa-miR-3921, hsa-miR-664b-3p, hsa-miR-620, hsa-miR-888-5p,
hsa-miR-1247-3p, hsa-miR-514a-3p, hsa-miR-4709-5p, hsa-miR-29a-3p, hsa-miR-423-3p, hsa-miR-4729, hsa-miR-6777-5p, hsa-miR-330-3p, hsa-miR-4649-5p, hsa-miR-7855-5p, hsa-miR-378c, hsa-miR-6771-3p, hsa-miR-6792-3p, hsa-miR-3936, hsa-miR-4700-3p, hsa-miR-3978, hsa-miR-4287, hsa-miR-372-3p, hsa-miR-548f-5p, hsa-miR-1915-5p, hsa-miR-5010-5p, hsa-miR-4253, hsa-miR-378f, hsa-miR-676-5p, hsa-miR-617,
hsa-miR-4635, hsa-miR-7156-3p, hsa-miR-658, hsa-miR-4301, hsa-miR-605-5p, hsa-miR-6515-3p, hsa-miR-188-5p, hsa-miR-4477b, hsa-miR-6782-3p, hsa-miR-3972, hsa-miR-29c-3p, hsa-miR-4446-3p, hsa-miR-4778-3p, hsa-miR-548i, hsa-miR-6758-5p, hsa-miR-3612, hsa-miR-497-3p, hsa-miR-152-3p, hsa-miR-155-3p, hsa-miR-5690, hsa-miR-4434, hsa-miR-1321, hsa-miR-363-5p, hsa-miR-4751, hsa-miR-3130-5p,
hsa-miR-504-3p, hsa-miR-6741-3p, hsa-miR-449a, hsa-miR-20a-5p, hsa-miR-30e-3p, hsa-miR-1305, hsa-miR-8084, hsa-miR-625-5p, hsa-miR-548ak, hsa-miR-6781-3p, hsa-miR-1185-1-3p, hsa-miR-143-5p, hsa-miR-4430, hsa-miR-1225-3p, hsa-miR-4506, hsa-miR-6727-5p, hsa-miR-6756-3p, hsa-miR-216a-5p, hsa-miR-6836-5p, hsa-miR-5000-5p, hsa-miR-3164, hsa-miR-4455, hsa-let-7f-1-3p, hsa-miR-208a-5p, hsa-miR-526b-5p,
hsa-miR-105-5p, hsa-miR-548ah-3p, hsa-miR-4677-5p, hsa-miR-4436b-3p, hsa-miR-4765, hsa-miR-599, hsa-miR-4739, hsa-miR-548as-3p, hsa-miR-378a-3p, hsa-miR-670-3p, hsa-miR-4746-3p, hsa-miR-183-5p, hsa-miR-140-3p, hsa-miR-6830-5p, hsa-miR-7159-5p, hsa-miR-1207-5p, hsa-miR-6873-5p, hsa-miR-6884-5p, hsa-miR-6757-5p, hsa-miR-4524b-3p, hsa-miR-1182, hsa-miR-3163, hsa-miR-210-3p, hsa-miR-891b, hsa-miR-663a,
hsa-miR-219a-2-3p, hsa-miR-18a-5p, hsa-miR-629-5p, hsa-miR-7849-3p, hsa-miR-455-3p, hsa-miR-3166, hsa-miR-6507-5p, hsa-miR-484, hsa-miR-423-5p, hsa-miR-4799-5p, hsa-miR-6739-3p, hsa-miR-6731-5p, hsa-miR-365b-5p, hsa-miR-6768-3p, hsa-miR-6726-3p, hsa-miR-450b-5p, hsa-miR-4432, hsa-miR-3689d, hsa-miR-4769-3p, hsa-miR-4717-5p, hsa-miR-769-3p, hsa-miR-520b-3p, hsa-miR-4465, hsa-miR-6856-5p, hsa-miR-6894-5p,
hsa-miR-593-5p, hsa-miR-708-5p, hsa-miR-3126-5p, hsa-miR-4290, hsa-miR-920, hsa-miR-548ad-5p, hsa-miR-4710, hsa-miR-3065-3p, hsa-miR-8062, hsa-miR-378a-5p, hsa-miR-6827-5p, hsa-miR-6810-3p, hsa-miR-3667-3p, hsa-miR-4307, hsa-miR-17-3p, hsa-miR-6133, hsa-miR-4482-5p, hsa-miR-6720-3p, hsa-miR-197-5p, hsa-miR-4757-5p, hsa-miR-1224-5p, hsa-miR-6831-5p, hsa-miR-3150b-3p, hsa-miR-218-5p, hsa-miR-6808-5p,
hsa-miR-4638-3p, hsa-miR-6878-5p, hsa-miR-6864-3p, hsa-miR-6134, hsa-miR-5680, hsa-miR-5787, hsa-miR-16-2-3p, hsa-miR-6796-3p, hsa-miR-4731-5p, hsa-miR-224-5p, hsa-miR-4781-5p, hsa-miR-210-5p, hsa-miR-4733-3p, hsa-miR-4667-5p, hsa-miR-4742-5p, hsa-miR-6795-3p, hsa-miR-371b-5p, hsa-miR-6782-5p, hsa-miR-6835-5p, hsa-miR-1306-5p, hsa-miR-661, hsa-miR-3180-5p, hsa-miR-126-5p, hsa-miR-4282, hsa-miR-3650,
hsa-miR-4457, hsa-miR-6738-3p, hsa-miR-4662a-3p, hsa-miR-3689a-5p, hsa-miR-335-3p, hsa-miR-513b-5p, hsa-miR-6838-5p, hsa-miR-3945, hsa-miR-149-3p, hsa-miR-4263, hsa-miR-4423-5p, hsa-miR-4639-3p, hsa-miR-1197, hsa-miR-7111-3p, hsa-miR-7847-3p, hsa-miR-873-5p
